# resistance to tschimganine

Organism: Schizosaccharomyces pombe
Source: PomBase single-locus phenotype annotations

An increased chemical resistance phenotype observed in the vegetative growth phase of the life cycle in which cells grow in the presence of a higher concentration of tschimganine than normal.

Genes whose perturbation gives this phenotype (1):
- crm1 (karyopherin/importin beta family nuclear export signal receptor Crm1): crm1-467 (amino_acid_mutation, Not assayed or wild type, cell growth assay) PMID:29900664

Identifier: FYPO:0006735
Synonyms: resistance to TMN; resistance to tschimganine during vegetative growth; resistant to tschimganine
Parent terms: is a increased resistance to chemical during vegetative growth
